# primary ciliary dyskinesia 22

Organism: Xenopus tropicalis
Source: Alliance of Genome Resources disease annotations
Evidence codes: IEA electronic annotation

A primary ciliary dyskinesia that is characterized by autosomal recessive inheritance with outer and inner dynein arm defect, recurrent respiratory infections, persistent rhinosinusitis, otitis media, chronic cough, variable presence of situs abnormalities, and has material basis in homozygous or compound heterozygous mutation in the ZMYND10 gene on chromosome 3p21.

Associated genes (1):
- zmynd10 (zinc finger MYND-type containing 10): implicated via orthology, IEA based on ZMYND10 (Hsa), Zmynd10 (Mmu)

Identifier: DOID:0110597
Synonyms: CILD22; primary ciliary dyskinesia 22, with or without situs inversus; ZMYND10-RELATED CONDITION
Parent terms: is a primary ciliary dyskinesia
